RNA Methylation (GO:0001510)
Homo sapiens, Enrichr library GO Biological Process 2026

Set type: genes annotated to a Gene Ontology biological process
Resource: http://www.geneontology.org/

Genes (55):
ALKBH8, BCDIN3D, DIMT1, FBL, FBLL1, FTSJ1, FTSJ3, GTPBP3, HENMT1, LCMT2, LSM10, LSM11, MEPCE, METTL1, METTL14, METTL2A, METTL2B, METTL3, METTL5, METTL6, MRM2, NSUN2, NSUN3, NSUN4, NSUN6,
RBM15, RBM15B, SNRPB, SNRPD1, SNRPD2, SNRPD3, SNRPE, SNRPF, SNRPG, TARBP1, TFB1M, TFB2M, TGS1, THADA, THUMPD2, THUMPD3, TRDMT1, TRMO, TRMT10A, TRMT11, TRMT112, TRMT13, TRMT44, TRMT61A, TRMT61B,
TRMT9B, TYW2, TYW3, WDR6, ZCCHC4
